meiotic chromosome condensation (GO:0010032)
Drosophila melanogaster, FlyEnrichr library GO Biological Process GeneRIF Predicted zscore

Set type: genes predicted for the term from their co-expression with genes already linked to it

Genes (35):
- Kebab (Kinetochore and EB1 associated basic protein)
- Cenp-C (Centromeric protein-C)
- rept (reptin)
- Smurf (SMAD specific E3 ubiquitin protein ligase)
- Ube3a (Ubiquitin protein ligase E3A)
- Gem3 (Gemin 3)
- Rtf1 (Rtf1)
- polo (polo)
- Bap170 (Brahma associated protein 170kD)
- ana1 (anastral spindle 1)
- spag (spaghetti)
- sub (subito)
- mei-S332 (meiotic from via Salaria 332)
- dup (double parked)
- asp (abnormal spindle)
- neb (nebbish)
- Usp7 (Ubiquitin-specific protease 7)
- Cul1 (Cullin 1)
- tant (tantalus)
- Pen (Pendulin)
- MAN1 (MAN1)
- FLASH (FLICE-associated huge protein)
- Klp67A (Kinesin-like protein at 67A)
- Ptp61F (Protein tyrosine phosphatase 61F)
- Lkb1 (Lkb1 kinase)
- polybromo (polybromo)
- Topors (Topoisomerase I-interacting protein)
- asl (asterless)
- ago (archipelago)
- mod(mdg4) (modifier of mdg4)
- mud (mushroom body defect)
- cup (cup)
- Blm (Bloom syndrome helicase)
- cnn (centrosomin)
- Bub1 (Bub1 kinase)
